GO term: vitamin D receptor signaling pathway
Species: Macaca mulatta
Database: Gene Ontology annotations
Description: A nuclear receptor-mediated signaling pathway initiated by vitamin D binding to an intracellular receptor of the nuclear receptor protein family, and ending with regulation of a downstream cellular process, e.g. transcription.
Identifier: GO:0070561
Synonyms: intracellular vitamin D receptor signaling pathway; nuclear receptor-mediated vitamin D signaling pathway; VDR signaling pathway; vitamin D receptor signalling pathway
Parent terms: is a hormone-mediated signaling pathway; is a nuclear receptor-mediated signaling pathway; part of cellular response to vitamin D
Aspect: biological process
Evidence codes: IEA electronic annotation

Genes annotated directly (2):
- NCOA3 (nuclear receptor coactivator 3): involved in, IEA
- VDR (vitamin D receptor): involved in, IEA
